Disease: Charcot-Marie-Tooth disease dominant intermediate F
Species: Danio rerio
Database: Alliance of Genome Resources disease annotations
Description: A Charcot-Marie-Tooth disease intermediate type that has material basis in heterozygous mutation in the GNB4 gene on chromosome 3q28.
Identifier: DOID:0110206
Synonyms: autosomal dominant intermediate Charcot-Marie-Tooth disease type F; CMTDIF; GNB4-RELATED CONDITION
Parent terms: is a Charcot-Marie-Tooth disease intermediate type; is a autosomal dominant disease
Evidence codes: IEA electronic annotation

Associated genes (2):
- gnb4a (G protein subunit beta 4a): implicated via orthology, IEA based on GNB4 (Hsa)
- gnb4b (G protein subunit beta 4b): implicated via orthology, IEA based on GNB4 (Hsa)
